# astrocyte-dopaminergic neuron signaling (GO:0036520)

Organism: Rattus norvegicus
Source: miEAA, GO Annotations indirect mature

microRNAs (1):
- rno-miR-200a-3p
